Set: NCI-H1651
Species: Homo sapiens
Database: Harmonizome dataset COSMIC Cell Line Gene Mutation Profiles
Description: disease: adenocarcinoma; non-small cell lung cancer (Cell Line Ontology, CLO_0008008)
Set type: cell line
Association: gene-cell line associations by mutation of gene in cell line
Measurement: gene mutation by data aggregation

Genes (1129):
PPFIA2, KRT73, DAGLB, NDRG4, SV2B, QRFPR, REG3A, GAS7, EFCAB7, SPAG5, KRTAP5-5, SIPA1L2, FCRL3, CSMD3, NLGN4Y, INSM1, HSF4, GABRB3, ZNF599, SIKE1, SLC26A7, UTP20, TTN, SLC44A5, POU4F2,
OR6C4, SH3BP2, MMP12, MDGA2, ATP5MG, RABEP1, RTL5, HERPUD1, BTRC, PCDHB18P, CDKL2, STOML2, KLHL4, ACBD4, MYH6, MUC16, MMP13, GEMIN5, KEL, RUNX2, LCE1F, MND1, PCDH10, OPRM1, OXER1,
ALOX12, PCDH15, FNDC1, NDUFV3, DZIP1, IQUB, GNL1, LTV1, SRD5A1, LDHA, TRPC6, MUC3B, TRIM59, SDK1, PHKB, ZDHHC20, ERAP2, PNPLA5, SPATA31D1, COL20A1, SMC4, RNF186, SLC43A3, STEAP1, GPR65,
SFSWAP, SCN11A, ZNF583, APIP, PTPRO, FGD6, SPAG1, RFWD3, THRAP3, SLC25A48, LRP3, RSPH1, MEF2B, BPTF, RP1L1, TMUB1, FBXO17, MED29, TBX18, PIWIL3, AJAP1, SLC5A11, CNOT7, ZDHHC14, PXDN,
OR4K5, EEF1G, TIPARP, SNX30, HRNR, DSC2, KRTCAP2, ABCC12, SLC38A4, SLC39A4, TRAPPC12, CEP250, BLTP3A, LY6G6F, WDR49, TNC, CLSTN2, SLC26A11, ANK2, ANKRD34B, VPS41, PAX8, DCDC1, CSAD, BORCS8-MEF2B,
NDUFB9, ATAD2, SMARCC1, OR52E2, OR7C2, USP2, LTBP4, SEMA3B, WDR90, ODAD4, ZNF843, COL19A1, CALN1, RBM47, ROBO3, ZNF99, PTPRB, ZW10, SV2A, POLG, MAG, TRIP4, F13A1, GTPBP1, EPHB6,
DDX1, TMF1, CNTNAP5, ABCA10, MGA, OR4C3, SLC4A5, DHTKD1, MED12L, TRIM29, ZNF676, SLITRK3, CCDC136, TBX5, TUBG1, MUC5B, CCM2, LAMB2, RSF1, PCDHB7, MTHFR, COL1A1, THOC2, CLCN7, MAGI3,
EMILIN1, ATOSA, RAB3GAP1, MARCHF10, SIGMAR1, MTNR1B, OTOG, CYBB, MUC3A, TTLL8, KMT2C, SCNM1, UNC13B, PPM1G, CNTN1, IL17RB, CHST5, GIP, SLC8A1, NGFR, ZMIZ1, ZNF430, ZSWIM8, CASZ1, ZNF700,
GABRA4, ADGRG4, FAT2, ARHGEF40, PLD1, NACAD, SLC35A1, SLMAP, ZFHX2, H2AC21, OR6B1, CPPED1, ASL, MFN2, OR11L1, CXCL12, ACTN2, HEXA, CLCN1, PJA1, MOV10, USP25, ZNF670, DDC, PTPRZ1,
PLXND1, SF1, KIF26B, GOLPH3L, PLEKHD1, MADD, AASS, BRAT1, OR1D2, PDZD2, TGS1, ARFGEF1, IRS2, DES, CDK14, BRPF3, ATP10A, KCNQ1, AKR7A3, OSBPL9, CRTAC1, CUL1, LRIT1, MBD6, PGM2,
MYLK2, PXDNL, ATP8B2, CNNM3, MPHOSPH9, CPNE7, FLNA, KLHL40, KCNN2, LILRB3, BTBD1, MFSD6L, PLP1, DNER, PLEC, DENND2A, CRYBG2, PLS1, AGO3, ARHGAP25, RBM5, STAU2, KCNJ2, SLC44A3, TNNT3,
BEST4, SMURF2, ITPRID2, SPACA3, CAVIN2, L3MBTL3, BPIFB6, NCOA2, OVOL1, DRG1, MYH2, SDCBP, CDH23, NAALAD2, LCT, LRRC56, STYK1, ADGRF3, DST, SPOCK3, SPOCD1, NCEH1, NBEAL1, ZMAT1, TANC2,
UGT2B11, CDKL5, TTBK2, ZNF862, LCE1A, CTCFL, MSH5, ZDHHC8, SEC23A, SLC45A2, HUWE1, HSPB3, BCHE, MAP3K11, CDK10, NOTCH1, PZP, KCNB2, ENHO, SEMG1, FLT4, SORCS1, CERKL, PDE1A, ABCE1,
XAB2, PCYT1B, AADACL2, SH3BGRL, KIF5A, ADGRL3, DNAI1, VN1R4, EFCC1, PEG10, FILIP1L, HIP1R, GCK, MMRN1, KIF19, APOBEC3A, ADCY10, DRD2, JUNB, IGSF8, UVRAG, SLC22A10, CSTF2, EIF3M, EXOSC10,
ATP2B1, SYNJ2, OR8B3, PHLDB3, TBC1D4, SETD6, ZFAT, BLM, FTMT, SRP68, GAREM1, ARFGEF3, CUX1, ABCB10, RINT1, MELTF, TP53, HDAC1, OR2W3, RCSD1, ZNF780B, HMGCL, OR5T1, ZC3H18, ATP2C2,
DPYSL5, PDLIM3, BLTP1, ACSM4, BRD9, DHX16, CAPRIN2, SART3, NLK, CDAN1, TIMP3, WDR33, NFASC, SYT12, CHPF, ADGRV1, TFAP4, CLEC2B, IFNA8, KCNQ4, LARP7, PCDHA3, ZFYVE9, GALR3, CCR1,
IZUMO1, WDR72, FLG, ZFHX3, KALRN, TEKT2, SLC34A1, PPP1R12B, POP1, GPR179, KCNT2, GYG2, HSPA13, KLK15, FRYL, DNAH14, AUP1, SPATA20, UNC13A, DNAH5, SORBS1, CYLC1, KPNA1, MUC5AC, RYR2,
TRIM16, NCOR1, PLEKHA5, OPLAH, FCRL6, COBLL1, RBM27, CLCN5, IGSF9B, PDE4DIP, FHAD1, ABCG4, ANKLE2, CACNA1G, MAGEE2, ADAM7, HAO2, ASH1L, GRIK5, CATSPER2, GAD1, LTBP1, TENM4, TRERF1, OR7G1,
NUP210, CDCA4, EPHA7, SLC9C2, PKP2, AARS2, MS4A10, UPF1, ATP6V1H, BBX, SH2D3C, AGFG2, CCDC87, MOGAT2, ATP4A, ABCB8, SLC9A4, AXDND1, TRAPPC3, PGAP3, DSCAM, BAIAP2, COL5A1, NOBOX, ABCB4,
IGFBP1, ZC3HAV1, CMTM4, SLIT2, TAF2, SLC6A16, DLL3, ZFYVE19, ZFPM2, SPTA1, LRRIQ3, ZMAT2, ADCY7, RND2, KCNMB1, MUC4, VCAM1, ITIH6, WBP4, TENT4A, ADGRA1, SCN3A, KDM4E, SLC25A33, FAF1,
RPRD2, SGCA, SDR16C5, COL11A2, CDCP2, MPI, ATMIN, SCN10A, CNNM1, CASKIN2, ABI3BP, C8A, GRIN2D, PPP6R2, OR2M3, F2RL2, TSC2, CDC14B, DSP, MICAL2, CCKBR, CYP39A1, CLDN3, PLA2G4A, HCN4,
ZMYND10, MAP4K2, POLN, OR6B3, INTS6L, FEM1C, HOXB13, RASGEF1C, NIN, EVC, SEMA5B, NFX1, SLC25A13, INSC, MTFR2, TECRL, LRP4, NCOR2, DMD, PCDH19, CCNF, PIWIL1, HOXA6, SLC30A5, DNMBP,
SNX2, SIGLEC6, CCDC180, TRAP1, THSD7B, LYZL4, TMPRSS4, ITGA11, NLRP3, CERS6, PDCD2L, NRXN2, ZHX2, HTR3D, CNST, CHAT, FRMPD1, DYNC1H1, GUCY1A2, CCDC102B, TAOK2, OR6K2, RYR1, KMO, TBKBP1,
ZEB1, NEUROD2, NLRP11, ANKRD1, KDM6A, ASCC2, KCND1, CPXM2, SLC12A3, HAPLN1, TNRC6B, EPHB1, BCLAF1, FMNL1, STIM2, ZNF730, LRRC49, UROC1, PKHD1L1, SERBP1, DRC1, TTLL4, ANK1, GDPD4, RHPN2,
CGNL1, SLC6A11, KIAA0753, OR52E4, LRRC57, POU4F1, PCDHB12, ZBTB40, RBBP6, TPSG1, PSG6, NEK1, ADGRD1, MTA1, KSR1, DCHS1, ARHGAP33, RGS6, STX1B, LAMA3, SRGAP2, CTNND2, USH1C, ATP6V1C2, CD300E,
OR5AN1, PCDHAC2, NUP93, UBR5, PARN, CSMD1, C2CD3, ABCC6, ZRANB3, NEFH, AOX1, BCORL1, ZNF318, KCNH2, CNTN5, HAPLN3, ATXN7L3, SSX5, SCAPER, TRIM23, PCDH8, DRD1, OR2A25, TCF23, SI,
CCDC27, PLCH2, GPC4, NLRP9, PANK4, MARS1, LFNG, ZNF14, PITRM1, PDGFRB, ATP2A3, ATP13A1, MACF1, VPS8, NCAPH, ARSB, LARP4, UBXN11, DCHS2, CD1D, SCGB2A2, NEB, GABPB2, ALMS1, EYA4,
SPSB4, CERT1, HK3, USP9X, ANXA6, CTU1, CACNA1B, SSC5D, CACNA1C, IGSF9, DOCK3, RYR3, PCGF3, MYOF, FLNB, DCAF12L1, DPYSL4, OR14C36, MAGIX, PCDHB11, MMP28, ZBTB24, PTPN13, SH3PXD2A, SEC31B,
CASS4, IRS1, ACLY, ATP8B3, FUT8, SYNRG, ADGRB2, FMNL2, NEK4, MPHOSPH8, CPAP, EYS, SLC13A4, FYCO1, DIP2C, RNF182, NF1, OR13G1, FLG2, DYSF, PRKAR2B, MRC2, POLL, CREBBP, RXRG,
AP3M1, PAPPA2, RFPL1, SETX, GHR, MEIS1, MYBPC3, NPBWR1, A4GALT, OR5K4, GDPD5, H2AC25, DISP3, PRR14L, MARCO, CORIN, ADAM2, LHFPL4, KIAA1217, WNK3, QSOX2, ZNF217, DMRT3, PTPRR, VDAC2,
KRTAP21-1, PLEKHG4B, CD1E, OTOL1, OR2L2, RBM20, OR2L1P, FBLN7, PCDH1, MDC1, E2F2, BCAS2, LBX1, MYOM3, HEPN1, NOSTRIN, TRPS1, PATL1, AEBP1, COL4A2, NCAPD3, ARCN1, MTIF2, RAP2B, CWF19L2,
AP5Z1, TSLIG1, HOXB2, FZD1, GLI3, ITGA2B, ALPL, THEMIS, ABCC11, NXPE4, CHMP4A, PTPRT, ANKRD36C, CATSPER1, VLDLR, TBC1D23, AOC2, NOL11, ZNF665, FXR2, STRIP2, CLCA1, RTN2, PCDHA13, RNF216,
BRAF, PDIA2, ALK, ZNF487, HNRNPH1, EYA1, ZNF140, MKI67, CCDC80, PLEKHH2, CEP97, OR10G6, SERPINA10, LRRC63, TUBA3D, PLCG1, MRPS5, ATP2B2, MDH2, SYTL2, LAMA2, LGALS9, SCN7A, UGT2B10, ADAMTS2,
DMBX1, CIDEA, CRYBG3, ALOXE3, LRRC7, ITGAX, DRC8, HOXB3, CNGA2, TCF7L1, ANGPT1, NUP107, CNOT8, FCRL1, OR8D4, DNAH9, B4GALT6, LRP2, SIX3, DOCK1, DNAJC2, SERPINA7, FILIP1, RGPD3, GPR157,
HAUS4, OR2M5, ACAN, PMEL, FGD2, ZNF626, PDE3B, PSD4, CILK1, NKX3-2, CCNH, DGKI, RELL1, TAS1R2, AFF2, ATP8A1, NLGN1, SRRM2, KMT5B, BRIP1, TMEM220, CDH8, SPATA31D4, CNTNAP3, CYP26C1,
ANO1, PDE6C, MICALL1, N4BP3, SLITRK5, HYDIN, ANKUB1, GAK, SBNO2, TOR1AIP1, SHTN1, IFNAR1, ZNF667, MIER2, CHMP7, CUL9, DHX57, NLRP6, DPYS, AKAP1, PHF19, SNAP91, KRTAP5-2, PRKAG2, CCDC112,
CBFA2T2, UBR1, DTNB, SIX2, TRPM5, CDH12, RSU1, SLC30A3, SLC44A4, RALBP1, DYNC2H1, AKAP9, CRMP1, LENG8, PRR5-ARHGAP8, COL4A2-AS2, ADCY5, RIMS1, KNDC1, ANGPTL4, STX18, VWA5B1, TENM2, ASB2, ENPP1,
POFUT4, MUC17, NR4A2, DYNC2I1, FOLH1B, SERPINA4, PLXDC2, DAXX, TMEM184A, ARHGAP21, IL7, DENND5B, RSBN1L, DOCK7, N4BP2L2, FGD5, FASTKD4, WDR36, ABCF2, MCM4, KRTAP11-1, GPR161, MEGF8, SETD7, RTN1,
FOXS1, OR6F1, NPY, EXOC6, HLA-DRA, CDK9, CABP7, CYP26B1, HSF1, FANCE, TMEM44, ZNF93, BSPRY, PCCB, LRRC15, SERPINI1, ZNF16, CA3, CHD3, NXF5, MCM9, PKD1, GPR45, ADAM19, FBN3,
ERC2, ARSL, NPDC1, SAMD12, VPS13D, BICRA, WDFY3, TMCO4, SATB1, CHCHD2, RGMA, TNFRSF8, C8B, SH3GLB2, ISM2, ACOT9, PAX6, OXA1L, ZIM2, ONECUT1, PAX2, FAT4, ZNF564, TBC1D2, SEMA6D,
ADAMTS9, CMTM5, TGFBR3, ATF6, LAG3, H4C3, ZFHX4, LDHC, UXS1, BIRC6, ITGA8, AFM, TESK1, MEPE, ZNF462, GSR, OTOF, MYL11, IGDCC4, MYH14, HPS3, FRS2, HIVEP2, KLF6, BMP4,
RIMS2, ABAT, SLC9A3, PEG3, LILRA4, UQCR10, CASKIN1, ZNF257, PRIM2, ODF2, SLC13A1, KIAA1191, AMOT, SGSM1, PSMD2, ZC3H13, PIF1, KLF7, TRIO, PAQR7, FSHR, STOML3, SH3GL3, ABCA6, PTH2,
PI4KA, POGLUT2, TSTD1, DISC1, AUTS2, HECW1, GSDMB, KLHDC7A, ARHGAP8, DNAJC10, HEXB, CHRNA2, CREB5, ADCY1, EBI3, FCSK, TANC1, FBXO40, OR2T11, KIF14, NPAS4, CDC27, QRICH2, CYP2A7, USH2A,
ASTN1, LRRC41, AFF4, COL6A6, PRKAR1A, SLC45A1, CDYL, SPAST, GOLGB1, CEP162, TFAP2A, SLC14A2, TRPV5, ABCA8, OBSCN, ZNF33B, H3-7, TAGAP, KPNA5, NPC1L1, SRGAP3, ACAT2, UGT3A2, NRXN1, BEND3,
DOLK, PTPN4, GASK1A, ITGAD, NGLY1, SLC1A6, ADGRB3, PROC, SYNE2, PLXNA4, NRG3, MYO1E, TELO2, TMEM132C, ARHGAP24, CLDN11, OR6C2, BRINP2, FAM193A, NID2, COBL, TPTE, RGR, HTT, HMCN1,
COA6, SLC32A1, PLA2G7, EPHA8
